# smooth muscle cell

Organism: Homo sapiens
Source: TISSUES (Jensen lab), knowledge channel; confidence from 1 to 5
Aspect: BrendaTissueOBO

Muscle tissue that lacks cross striations, that is made up of elongated spindle-shaped cells having a central nucleus, and that is found in vertebrate visceral structures (as the stomach and bladder) as thin sheets performing functions not subject to conscious control by the mind and in all or most of the musculature of invertebrates other than arthropods.

Genes annotated directly (1):
- LRFN3 (leucine rich repeat and fibronectin type III domain containing 3): confidence 4, UniProtKB-RC

Identifier: BTO:0004576
Parent terms: part of smooth muscle
